# NPHS1

Organism: Homo sapiens
Source: Harmonizome dataset Pathway Commons Protein-Protein Interactions
Set type: interacting protein
Association: protein-protein associations from low-throughput or high-throughput protein-protein interaction data
Measurement: association by data aggregation

nephrosis 1, congenital, Finnish type (nephrin). This gene encodes a member of the immunoglobulin family of cell adhesion molecules that functions in the glomerular filtration barrier in the kidney. The gene is primarily expressed in renal tissues, and the protein is a type-1 transmembrane protein found at the slit diaphragm of glomerular podocytes. The slit diaphragm is thought to function as an ultrafilter to exclude albumin and other plasma macromolecules in the formation of urine. Mutations in this gene result in Finnish-type congenital nephrosis 1, characterized by severe proteinuria and loss of the slit diaphragm and foot processes.[provided by RefSeq, Oct 2009] (NCBI Entrez Gene Database, 4868)

Genes (146):
ADRA1B, AGA, AHSG, ALB, AMPD3, AP1M1, AP4E1, APOA1, APOA2, APOA4, APOC1, APOC2, APOC3, APOE, ATM, BBC3, CABLES1, CACNA1I, CAMTA1, CANX, CASK, CD2AP, CDC45, CDCP1, CEP44,
CFB, CFD, CFH, CHKB, CLCA2, CNOT1, CRB1, CROT, CST3, DCC, DCD, DDB1, DERL1, DGKG, DICER1, DMD, EXOC6, F2, F7, FGA, FN1, FYN, GABBR1, GARIN5B, GCN1,
GFAP, GJC2, GRAP2, GSN, HBA2, HP, HPX, IGDCC4, IGHG1, IGKC, IQGAP1, ITGA2, ITGB5, ITIH1, JARID2, KCNMA1, KIAA0232, KIRREL1, KLK3, KRT1, KRT10, KRT13, KRT14, KRT16, KRT5,
KRT6A, KRT6B, KRT9, LAT, LDB3, LYN, MIA2, MYL4, MYLK3, NCK1, NCK2, NCOA3, NLRC4, NPHS2, OBSL1, OR2T6, OR3A2, OR8D2, PALB2, PCDH1, PCED1B, PDE4B, PDZRN4, PEG3, PF4V1,
PHC3, PIK3CA, PIK3CB, PIK3R1, PLA2G4F, PLAG1, PPBP, PRKCA, PRSS1, PRSS3, QTRT2, RANBP2, RANBP3, RESF1, RLF, RYR2, SACS, SCAF1, SCN5A, SERPING1, SETX, SGO2, SH3BP5, SH3KBP1, SLA2,
SLC1A5, SLC25A13, SLC9A8, SORBS3, SPAST, SPATA31A7, SRC, ST13, THRAP3, TIAM1, TLN2, TRAPPC11, TRPC6, TSC22D1, TTN, TTPAL, TTR, UBC, YES1, ZNF232, ZNF292

Link: http://www.ncbi.nlm.nih.gov/gene/4868
